Organism: Mus musculus
Source: miEAA, miRWalk GO mature

microRNAs (12):
mmu-miR-136-5p mmu-miR-149-5p mmu-miR-15a-5p mmu-miR-190a-5p mmu-miR-223-3p mmu-miR-297a-5p mmu-miR-340-5p mmu-miR-362-5p mmu-miR-425-5p mmu-miR-541-5p mmu-miR-7b-5p mmu-miR-9-5p

microRNA set: GO0030552 camp binding
